Organism: Mus musculus
Source: MSigDB 2026.2.Mm, GO cellular component

Members (10):
- Klk8 (kallikrein related-peptidase 8)
- Plat (plasminogen activator, tissue)
- Plau (plasminogen activator, urokinase)
- Serpina5 (serine (or cysteine) peptidase inhibitor, clade A, member 5)
- Serpinb6a (serine (or cysteine) peptidase inhibitor, clade B, member 6a)
- Serpinb6b (serine (or cysteine) peptidase inhibitor, clade B, member 6b)
- Serpinb6c (serine (or cysteine) peptidase inhibitor, clade B, member 6c)
- Serpinb6d (serine (or cysteine) peptidase inhibitor, clade B, member 6d)
- Serpinb6e (serine (or cysteine) peptidase inhibitor, clade B, member 6e)
- Serpine1 (serine (or cysteine) peptidase inhibitor, clade E, member 1)

Gene set: GOCC_SERINE_PROTEASE_INHIBITOR_COMPLEX
serine protease inhibitor complex
Exact source: GO:0097180
